microRNA set: GO0008601 protein phosphatase type 2a regulator activity
Species: Homo sapiens
Database: miEAA, miRWalk GO mature

microRNAs (51):
- hsa-let-7a-5p
- hsa-let-7b-5p
- hsa-let-7c-5p
- hsa-let-7e-5p
- hsa-miR-1-3p
- hsa-miR-100-5p
- hsa-miR-106a-5p
- hsa-miR-122-5p
- hsa-miR-124-3p
- hsa-miR-125a-5p
- hsa-miR-1260b
- hsa-miR-142-3p
- hsa-miR-148b-3p
- hsa-miR-155-5p
- hsa-miR-15b-5p
- hsa-miR-16-5p
- hsa-miR-17-5p
- hsa-miR-185-5p
- hsa-miR-18a-3p
- hsa-miR-1914-5p
- hsa-miR-192-5p
- hsa-miR-199b-5p
- hsa-miR-20a-5p
- hsa-miR-215-5p
- hsa-miR-222-3p
- hsa-miR-26a-5p
- hsa-miR-26b-5p
- hsa-miR-296-3p
- hsa-miR-30a-5p
- hsa-miR-30e-3p
- hsa-mir-31
- hsa-miR-31-3p
- hsa-miR-31-5p
- hsa-miR-320a-3p
- hsa-miR-324-5p
- hsa-miR-326
- hsa-miR-335-5p
- hsa-miR-365a-3p
- hsa-miR-375-3p
- hsa-miR-378a-5p
- hsa-miR-423-3p
- hsa-miR-451a
- hsa-miR-484
- hsa-miR-505-5p
- hsa-miR-590-3p
- hsa-miR-615-3p
- hsa-miR-877-3p
- hsa-miR-877-5p
- hsa-miR-92a-3p
- hsa-miR-93-5p
- hsa-miR-941
